GO term: nucleotide-sugar transmembrane transport
Species: Candida tropicalis MYA-3404
Database: Gene Ontology annotations
Description: The directed movement of nucleotide-sugars into, out of or within a cell, or between cells, by means of some agent such as a transporter or pore. Nucleotide-sugars are any nucleotide in which the distal phosphoric residue of a nucleoside 5'-diphosphate is in glycosidic linkage with a monosaccharide or monosaccharide derivative.
Identifier: GO:0015780
Parent terms: is a organophosphate ester transport; is a nucleobase-containing compound transport; is a transmembrane transport; is a carbohydrate derivative transport
Child terms with annotated genes: purine nucleotide-sugar transmembrane transport (1)
Aspect: biological process
Evidence codes: IEA electronic annotation

Genes annotated directly (2):
- VRG4 (GDP-mannose transporter): acts upstream of or within, IEA
- YEA4 (Yea4p): acts upstream of or within, IEA
